# Archelosauria

Organism: Gallus gallus
Source: miEAA, MirGeneDB node locus precursor

microRNAs (3):
- gga-mir-1784
- gga-mir-1620
- gga-mir-1677
